Organism: Homo sapiens
Source: Harmonizome dataset DisGeNET Gene-Disease Associations
Set type: disease
Association: gene-disease associations curated from genetic association studies
Measurement: genetic association by data aggregation from genome-wide association and other genetic association studies

Genes (7):
CLEC7A, IFNA1, IFNA13, PIGR, S100A7, NLRP3, AIM2

Gene set: Mucosal Infection
Link: https://www.disgenet.org/browser/0/1/0/C1698484
